DNA Double Strand Break Response
Homo sapiens, miEAA, miRPathDB Reactome mature

microRNAs (44):
- hsa-miR-100-5p
- hsa-miR-106a-5p
- hsa-miR-1203
- hsa-miR-1276
- hsa-miR-1287-5p
- hsa-miR-1293
- hsa-miR-1296-3p
- hsa-miR-138-5p
- hsa-miR-146a-3p
- hsa-miR-17-3p
- hsa-miR-203a-3p
- hsa-miR-2115-5p
- hsa-miR-296-3p
- hsa-miR-31-5p
- hsa-miR-324-5p
- hsa-miR-34a-5p
- hsa-miR-3935
- hsa-miR-3940-5p
- hsa-miR-4260
- hsa-miR-4304
- hsa-miR-4481
- hsa-miR-4483
- hsa-miR-4507
- hsa-miR-4745-5p
- hsa-miR-4766-5p
- hsa-miR-488-3p
- hsa-miR-5004-3p
- hsa-miR-5693
- hsa-miR-615-3p
- hsa-miR-629-5p
- hsa-miR-652-3p
- hsa-miR-653-5p
- hsa-miR-663a
- hsa-miR-6748-5p
- hsa-miR-6756-5p
- hsa-miR-6766-5p
- hsa-miR-6770-3p
- hsa-miR-6802-5p
- hsa-miR-6822-3p
- hsa-miR-6839-3p
- hsa-miR-760
- hsa-miR-8057
- hsa-miR-877-5p
- hsa-miR-99b-3p
